GO term: negative regulation of locomotor rhythm
Species: Rattus norvegicus
Database: Gene Ontology annotations
Description: Any process that stops, prevents or reduces the frequency, rate or extent of locomotor rhythm.
Identifier: GO:1904060
Synonyms: down regulation of locomotor rhythm; down-regulation of locomotor rhythm; downregulation of locomotor rhythm
Parent terms: is a negative regulation of circadian rhythm; is a negative regulation of behavior; is a regulation of locomotor rhythm
Regulates: negatively regulates locomotor rhythm
Aspect: biological process
Evidence codes: IMP mutant phenotype

Genes annotated directly (1):
- Lepr (leptin receptor): involved in, IMP PMID:16982424
